# delayed female fertility

Organism: Mus musculus
Source: Mouse Genome Informatics, Mammalian Phenotype annotations of single-gene genotypes

ability of a female organism to produce live offspring occurring at a later than expected age

Genes whose perturbation gives this phenotype (13):
- Akap12 (A kinase anchor protein 12): Akap12<tm1Ihg>/Akap12<tm1Ihg> PMID:18593908
- Cd9 (CD9 antigen): Cd9<tm1Bcx>/Cd9<tm1Bcx> PMID:10634790
- Clspn (claspin): Clspn<tm1(KOMP)Vlcg>/Clspn<+> PMID:36240068
- Col1a1 (collagen, type I, alpha 1): Col1a1<tm1(tetO-Lin28a)Gqda>/Col1a1<+> PMID:20512147
- Dnajc6 (DnaJ heat shock protein family (Hsp40) member C6): Dnajc6<tm1Legr>/Dnajc6<tm1Legr> PMID:20160091
- Fshr (follicle stimulating hormone receptor): Fshr<tm1Saco>/Fshr<+> PMID:11089565
- Ghr (growth hormone receptor): Ghr<tm1Jjk>/Ghr<tm1Jjk> PMID:9371826
- Gnrh1 (gonadotropin releasing hormone 1): Gnrh1<tm1.1Hjn>/Gnrh1<tm1.1Hjn> PMID:21368045
- Kit (Kit proto-oncogene receptor tyrosine kinase): Kit<W-39J>/Kit<W-39J> PMID:7274658; Kit<W-39J>/Kit<W-v> PMID:7274658
- Lpin1 (lipin 1): Lpin1<fld>/Lpin1<fld> PMID:2050689
- Nos3 (nitric oxide synthase 3, endothelial cell): Nos3<tm1Weo>/Nos3<tm1Weo> PMID:10785232
- Tnfaip3 (tumor necrosis factor, alpha-induced protein 3): Tnfaip3<m1Apb>/Tnfaip3<m1Apb> PMID:35464428
- Ube2q1 (ubiquitin-conjugating enzyme E2Q family member 1): Ube2q1<tm1Grz>/Ube2q1<tm1Grz> PMID:23108111

Identifier: MP:0008976
Parent terms: is a delayed fertility
